Gene list: A2058
Species: Homo sapiens
Database: Harmonizome dataset Achilles Cell Line Gene Essentiality Profiles
Description: Human skin melanoma cell line, established from a 43 years adult caucasian male. (BRENDA Tissue and Enzyme Source Ontology, BTO_0002975)
Set type: cell line
Association: gene-cell line associations by sensitivity of cell line to gene knockdown
Measurement: relative cell proliferation

Increased fitness (151):
HTR1D, ZNF333, TGFBR2, ANKRD17, OPN1LW, URM1, ATP6V1G2, CYP3A4, ALDH1A1, API5, PBX2, PRICKLE1, CHI3L1, FCGR1A, TCEAL1, ZMYM1, KCNT2, CACNA2D1, TNFRSF10D, GZMH, GALNT4, BRSK1, USP2, ZNF485, TWNK,
OGFOD1, PTPN11, RIOK1, ZNF473, FCGBP, ADIPOR1, CKS2, GLP1R, PRDM11, KLK4, TFAP4, ZNF93, MED17, OR8G5, CNTRL, ABHD2, ACACB, GRK2, BAG2, MAT2B, GNG7, FBXO3, DSCAML1, ARG1, CUL5,
ANXA1, SPINK4, E4F1, TRIM33, CSNK1G3, OIT3, HYLS1, ELAVL1, BRF2, SNX1, CCL26, SLC6A10P, ERI1, NR1H4, ZNF92, AK1, SLC16A4, ANK1, POC1B-GALNT4, MPO, GRM8, RAB3A, ADGRF1, PLCB2, CDC25B,
ATP5PB, CFD, SERPINA4, POP7, PNLIP, INA, IL18R1, FBXO5, GPM6B, PTDSS1, OR4D1, GLS2, DYRK1B, FREM1, UGP2, ZCCHC13, DCT, TXNDC8, GJA1, FOXL2, H3C11, CCDC12, GPX3, CYB561, UBE2J1,
FAM13A, UGT1A3, BRSK2, ACAA1, ADAM17, C11orf24, ATP11A, OXSR1, H4C5, RNF213, TRA2A, CD96, ZNF324, FAHD1, CWF19L1, GPR35, ZNF138, PRG2, ADPRH, ZNF79, NRGN, USP17L5, AOX1, BHLHE22, ARAP3,
CDK4, AIFM3, LALBA, IL17RB, RHO, ZNF43, MPPED1, NOXA1, CHD6, FAF2, KIR2DL2, UBAP2, S100A7A, UBE2D2, NDUFB9, EHMT1, PIAS3, AKT1, GPR151, DDX17, CRYBB2, H4C16, SRSF4, INSRR, GK2,
GTF2I

Decreased fitness (215):
MDC1, FAM131B, CSF3R, GLRX2, USP20, FCGR2B, ASNS, LOC442028, GGT3P, MED30, TRIM58, WDR18, THOC7, PSEN1, PPIE, GGT1, CCL7, WNT9B, PSMD8, CCNE2, AP3B1, MRPL37, SOX5, GPN3, NDUFAF1,
NTSR2, CEPT1, MASTL, SNRPF, MED20, CCL19, ELOB, CSE1L, CEBPD, RALBP1, GBA1, NUP54, SEC24C, PLA2G2E, KDM3B, RBM8A, LENG8, PRPF6, ATR, AJAP1, MED28, SPTBN4, SERHL2, SOX10, DIP2A,
ZNF560, FRK, MYOC, TAF8, WWTR1, ZNF101, PSMD5, POLR2G, PLS3, DHX37, UBA3, POLR3B, RPS17, ILF3, CCNK, CCR10, PGAM1, LIMS1, GJA4, CYP27C1, COPB2, H1-10, HESX1, IMPACT, NPR2,
USP10, GUCY1B2, PTPN1, MAP2K6, RASD2, OGT, IL21, RAN, TRPM3, DRP2, PSMB7, NAT10, MCHR1, DDX27, HBG1, BRCA1, CCT2, PSMB1, FAU, SHLD2, TAF3, ZNF320, KLRC2, EIF2S2, GRM6,
PNPLA8, ATM, RHD, DDX51, ERCC6L, GCH1, NF1, APOA2, TNP1, DIMT1, SRBD1, TOPBP1, NFKBIB, EIF3I, ATF4, LRRFIP1, BCL9L, CD163, ELP4, EPHA4, TOMM40, RBMX, RBMXL1, ZFP36L2, KCNN2,
HAL, PCDH17, TP53, MORF4L1, MUC7, CEBPZ, JDP2, MED26, GGPS1, EIF3E, RP1, SLC17A5, SLC2A5, SLC10A2, LAMP2, ATCAY, SRSF1, ADNP, EGLN1, GPAT4, POLD4, SOAT2, PSMA2, FOXI1, CENPA,
SIX6, ITGAM, TFDP3, NAT8B, ABAT, NOCT, KIR2DL4, GALNTL5, OPA3, OIP5, KCNJ6, RPL6, PRAG1, SLAMF7, MAGI1, ALG5, APC, CCL5, EIF3G, RPA3, SMARCB1, TAF4, TRIM6, MFN1, NRL,
HLA-DRB3, AMDHD1, USP5, TFAP2A, TRIM7, INTS12, RGS4, ARHGAP15, SOX6, DDX6, PHOX2A, GPR174, PSMD1, CHDH, HERC1, PPTC7, EIF3J, LILRP2, AP2M1, SLX9, ERCC2, LSM3, ASF1B, SMG1, SCN2A,
PSMD2, PSMC4, RET, NUP214, YWHAZ, CCNA2, BCR, SLC10A6, FH, NUCKS1, ZC3H18, PRPF31, SNRNP200, DDX52, ENO1
